# GOBP_REGULATION_OF_STEROID_BIOSYNTHETIC_PROCESS

Organism: Homo sapiens
Source: MSigDB 2026.2.Hs, GO biological process

regulation of steroid biosynthetic process

Members (79):
ABCG1, ABCG4, ADM, AKR1C3, APOE, AQP8, ASAH1, BGLAP, BMP2, BMP5, BMP6, CES1, CGA, CHLSN, CLCN2, CREB1, CYP7A1, DAB2, DGKQ, DKK3, DKKL1, EGR1, ERLIN1, ERLIN2, FANCD2OS,
FGF1, FGF19, FGFR4, FSHB, GFI1, GGCX, GNAI1, GPR146, GPRC6A, H6PD, IFNG, IGFBP7, INSIG1, KPNB1, LPCAT3, MAPK1, MARCHF6, MBTPS1, MBTPS2, MC2R, MIR182, MIR185, MIR30C1, MIR33A, MIR342,
MIR548P, MIR96, MIR98, NFKB1, NR0B1, NR1D1, NR1H4, NR5A1, NR5A2, PAQR3, POMC, POR, PRKAA1, PRKACA, PROX1, QKI, REST, SCAP, SEC14L2, SIRT1, SNAI1, SNAI2, SREBF1, SREBF2, STAR,
STARD4, TNF, TSPO, WNT4

Exact source: GO:0050810
